MP:0008907 decreased total fat pad weight
Mus musculus, Enrichr library MGI Mammalian Phenotype 2017

Set type: genes associated with a phenotype

Genes (14):
Agr2, Atf4, Eif3m, Foxp2, G0s2, Gpat3, Jund, Npy, Pde10a, Plin1, Pparg, Prcp, Ptgs2, Rbl1
